proteasome regulatory particle, lid subcomplex (GO:0008541)
Homo sapiens, miEAA, GO Annotations indirect mature

microRNAs (159):
hsa-miR-4326, hsa-miR-6731-5p, hsa-miR-584-3p, hsa-miR-6739-5p, hsa-miR-149-3p, hsa-miR-1285-3p, hsa-miR-625-5p, hsa-miR-7854-3p, hsa-miR-4308, hsa-miR-6851-5p, hsa-miR-4434, hsa-miR-4455, hsa-miR-34a-3p, hsa-miR-6883-5p, hsa-miR-1293, hsa-miR-765, hsa-miR-4433b-3p, hsa-miR-1286, hsa-miR-423-3p, hsa-miR-4700-5p, hsa-miR-877-3p, hsa-miR-19b-3p, hsa-miR-6745, hsa-miR-30b-3p, hsa-miR-1909-3p,
hsa-miR-5703, hsa-miR-6133, hsa-miR-6499-3p, hsa-miR-5189-5p, hsa-miR-331-3p, hsa-miR-766-5p, hsa-miR-3187-5p, hsa-miR-939-3p, hsa-miR-1273h-5p, hsa-miR-196a-5p, hsa-miR-142-3p, hsa-miR-6799-5p, hsa-miR-6788-5p, hsa-miR-19a-3p, hsa-miR-186-5p, hsa-miR-4505, hsa-miR-891a-5p, hsa-miR-10b-5p, hsa-miR-5693, hsa-miR-612, hsa-miR-6801-3p, hsa-miR-181d-3p, hsa-miR-4537, hsa-miR-149-5p, hsa-miR-4731-5p,
hsa-miR-6888-5p, hsa-miR-4763-3p, hsa-miR-1207-5p, hsa-miR-4476, hsa-miR-6733-5p, hsa-miR-6722-3p, hsa-miR-23b-3p, hsa-miR-521, hsa-miR-4483, hsa-miR-30c-2-3p, hsa-miR-8089, hsa-miR-10a-5p, hsa-miR-363-5p, hsa-miR-93-5p, hsa-miR-6743-5p, hsa-miR-92b-3p, hsa-miR-6779-5p, hsa-miR-744-3p, hsa-miR-4668-5p, hsa-miR-6873-5p, hsa-miR-4722-5p, hsa-miR-484, hsa-miR-4516, hsa-miR-1343-5p, hsa-miR-6130,
hsa-miR-98-5p, hsa-miR-1253, hsa-miR-5094, hsa-miR-3613-3p, hsa-miR-224-5p, hsa-miR-6778-5p, hsa-miR-3117-5p, hsa-miR-6825-5p, hsa-miR-16-5p, hsa-miR-4688, hsa-miR-449b-3p, hsa-miR-6760-5p, hsa-miR-3184-5p, hsa-miR-4292, hsa-miR-141-3p, hsa-miR-6814-5p, hsa-miR-877-5p, hsa-miR-200a-3p, hsa-miR-324-5p, hsa-miR-6791-5p, hsa-miR-183-5p, hsa-miR-873-5p, hsa-miR-423-5p, hsa-miR-4481, hsa-miR-6859-3p,
hsa-miR-92a-3p, hsa-miR-378a-5p, hsa-miR-939-5p, hsa-miR-6876-5p, hsa-miR-6127, hsa-miR-3689b-3p, hsa-miR-8085, hsa-miR-1238-3p, hsa-miR-4716-3p, hsa-miR-6860, hsa-miR-4745-5p, hsa-miR-6810-3p, hsa-miR-4254, hsa-miR-3689c, hsa-miR-605-3p, hsa-miR-125b-5p, hsa-miR-24-3p, hsa-miR-6721-5p, hsa-miR-6756-5p, hsa-miR-30c-1-3p, hsa-miR-5787, hsa-miR-4768-3p, hsa-miR-4510, hsa-miR-132-3p, hsa-miR-940,
hsa-miR-3689d, hsa-miR-425-5p, hsa-miR-4710, hsa-miR-7106-5p, hsa-miR-194-3p, hsa-miR-6785-5p, hsa-let-7b-5p, hsa-miR-6515-5p, hsa-miR-1233-5p, hsa-miR-744-5p, hsa-miR-1236-3p, hsa-miR-3153, hsa-miR-2276-3p, hsa-miR-106b-3p, hsa-miR-6804-5p, hsa-miR-6780a-5p, hsa-miR-4667-5p, hsa-miR-769-3p, hsa-miR-93-3p, hsa-miR-615-3p, hsa-miR-6878-5p, hsa-miR-6766-5p, hsa-miR-4728-5p, hsa-miR-6763-5p, hsa-miR-3150a-3p,
hsa-miR-3689a-3p, hsa-miR-320a-3p, hsa-miR-760, hsa-miR-6129, hsa-miR-769-5p, hsa-miR-6748-5p, hsa-miR-1276, hsa-miR-6794-5p, hsa-miR-3175
